microRNA set: gamma-aminobutyric acid secretion, neurotransmission (GO:0061534)
Species: Mus musculus
Database: miEAA, GO Annotations indirect mature

microRNAs (14):
mmu-miR-103-3p, mmu-miR-128-3p, mmu-miR-137-3p, mmu-miR-149-5p, mmu-miR-15a-5p, mmu-miR-17-5p, mmu-miR-223-3p, mmu-miR-24-3p, mmu-miR-301b-3p, mmu-miR-34b-5p, mmu-miR-425-5p, mmu-miR-541-5p, mmu-miR-758-3p, mmu-miR-9-5p
